Structure: organism (part 10 of 16)
Species: Drosophila melanogaster
Database: Alliance of Genome Resources curated wild-type expression
Description: An individual member of the species Drosophila melanogaster.
Identifier: FBbt:00000001
Parent terms: is a multicellular structure
Child terms with annotated genes: tagma (6524); embryo (4362); larva (4989); prepupa (2); pupa (51); adult (6896); organ system (7126); male organism (1748); female organism (1141); midline (4)
Further genes annotated only to more specific terms: 4496

Genes expressed here, continued:
- Pgant2: (embryonic stage 2, RNA in situ) PMID:16251381; (embryonic cycle 3, RNA in situ) PMID:16251381; 10 more
- Frq1: (first instar larval stage, northern) PMID:17970740; (embryonic stage, northern) PMID:17970740; 1 more
- CaMKII: (embryonic stage 16, RNA in situ); (embryonic stage 5, RNA in situ); 34 more
- CG1239: (embryonic cycle 4, RNA in situ); (embryonic stage 3, RNA in situ); 7 more
- MFS15: (embryonic stage 12, RNA in situ); (embryonic cycle 7, RNA in situ); 20 more
- dib: (embryonic stage 5, RNA in situ) PMID:10976044; (embryonic stage 4, RNA in situ) PMID:10976044
- TpnC47D (Troponin C at 47D): (embryonic stage 16, RT-PCR) PMID:12558500; (embryonic stage 15, RT-PCR) PMID:12558500; 6 more
- dunk: (embryonic stage 4, RNA in situ) PMID:27226317
- usp: (prepupal stage P2, northern) PMID:20803583; (embryonic stage 3, RNA in situ); 28 more
- Cpr: (embryonic stage 13, RNA in situ); (embryonic stage 6, RNA in situ); 21 more
- CG30059: (embryonic stage 3, RNA in situ); (embryonic stage 1, RNA in situ); 10 more
- Picot: (embryonic cycle 7, RNA in situ); (embryonic stage 2, RNA in situ); 7 more
- Ets21C: (embryonic stage 14, RNA in situ); (third instar larval stage L2, northern) PMID:1577186; 64 more
- CG3847: (embryonic stage 12, RNA in situ); (embryonic stage 1, RNA in situ); 20 more
- Tgt: (embryonic cycle 3, RNA in situ); (embryonic cycle 6, RNA in situ); 10 more
- CG8230 (uncharacterized protein): (embryonic cycle 5, RNA in situ); (embryonic stage 1, RNA in situ); 12 more
- Grip84: (embryonic cycle 7, RNA in situ); (embryonic stage 2, RNA in situ); 10 more
- Hpf1: (embryonic stage 2, RNA in situ); (embryonic cycle 5, RNA in situ); 14 more
- Smg5: (embryonic cycle 5, RNA in situ); (embryonic cycle 8, RNA in situ); 20 more
- NetA: (embryonic stage 5, RNA in situ) PMID:26896327
- Apc: (embryonic stage 2, RNA in situ) PMID:8990193; (embryonic stage 1, RNA in situ) PMID:8990193; 1 more
- CG3566: (embryonic cycle 5, RNA in situ); (embryonic stage 3, RNA in situ); 7 more
- Nmda1: (embryonic stage 5, RNA in situ); (embryonic stage 12, RNA in situ); 20 more
- fred: (embryonic stage, RNA in situ) PMID:12679104
- Mpcp2: (embryonic stage 14, RNA in situ); (embryonic stage 16, RNA in situ); 20 more
- shtd: (embryonic cycle 4, immunohistochemistry) PMID:17689521; (embryonic cycle 9, immunohistochemistry) PMID:17689521; 22 more
- CG3860: (embryonic stage 2, RNA in situ); (embryonic cycle 4, RNA in situ); 7 more
- lama: (embryonic stage 3, RNA in situ); (embryonic stage 2, RNA in situ); 10 more
- Psn (Presenilin): (pharate adult stage P10, western) PMID:10662508; (third instar - uncleared gut stage, RT-PCR) PMID:10662508; 84 more
- CG9519: (embryonic cycle 7, RNA in situ); (embryonic cycle 6, RNA in situ); 7 more
- Git: (embryonic stage 4, RNA in situ); (embryonic stage 2, RNA in situ); 14 more
- CG8635: (embryonic cycle 3, RNA in situ); (embryonic cycle 7, RNA in situ); 12 more
- CG14324: (embryonic stage 8, RNA in situ); (embryonic stage 13, RNA in situ); 20 more
- CG11807: (embryonic stage 11, RNA in situ); (embryonic stage 4, RNA in situ); 16 more
- Corp: (embryonic cycle 3, RNA in situ); (embryonic cycle 4, RNA in situ); 10 more
- Dbct: (embryonic cycle 4, RNA in situ); (embryonic stage 5, RNA in situ); 10 more
- Map85: (embryonic cycle 4, western) PMID:11578875; (embryonic cycle 8, western) PMID:11578875; 9 more
- Rlb1: (embryonic stage 7, RNA in situ); (embryonic cycle 5, RNA in situ); 20 more
- CdGAPr: (embryonic stage 2, RNA in situ) PMID:10842085; (embryonic stage 1, RNA in situ) PMID:10842085; 22 more
- geminin: (embryonic stage 11, RNA in situ); (embryonic stage 2, RNA in situ); 16 more
- CG9018: (embryonic cycle 7, RNA in situ); (embryonic cycle 5, RNA in situ); 20 more
- sip2: (embryonic stage 1, RNA in situ); (embryonic stage 7, RNA in situ); 16 more
- CG11655: (embryonic cycle 4, RNA in situ); (embryonic stage 5, RNA in situ); 10 more
- Naa35: (embryonic cycle 4, RNA in situ); (embryonic cycle 5, RNA in situ); 9 more
- CG3740: (embryonic cycle 7, RNA in situ); (embryonic cycle 8, RNA in situ); 7 more
- UQCR-11: (embryonic cycle 6, RNA in situ); (embryonic cycle 4, RNA in situ); 7 more
- TORIP: (embryonic cycle 8, RNA in situ); (embryonic cycle 5, RNA in situ); 10 more
- CG32809 (uncharacterized protein): (embryonic stage 3, RNA in situ); (embryonic cycle 6, RNA in situ); 10 more
- CG42342: (embryonic stage 12, RNA in situ); (embryonic stage 14, RNA in situ); 8 more
- CG12104: (embryonic cycle 7, RNA in situ); (embryonic cycle 6, RNA in situ); 10 more
- AIF: (embryonic stage 5, RNA in situ) PMID:18309327
- Sos (Son of sevenless): (embryonic stage 12, immunohistochemistry) PMID:17114045
- Rif1: (embryonic stage 10, RNA in situ); (embryonic stage 4, RNA in situ); 14 more
- Paip2: (embryonic stage 8, RNA in situ); (embryonic stage 15, RNA in situ); 20 more
- drk: (embryonic stage 11, RNA in situ); (embryonic cycle 7, RNA in situ); 20 more
- Axud1: (embryonic cycle 9, RNA in situ) PMID:19084594; (embryonic stage 2, RNA in situ) PMID:19084594; 3 more
- CG8089: (embryonic cycle 7, RNA in situ); (embryonic cycle 6, RNA in situ); 7 more
- subdued (subdued): (embryonic stage 6, RNA in situ); (embryonic cycle 3, RNA in situ); 11 more
- Hip14: (embryonic cycle 4, RNA in situ); (embryonic cycle 7, RNA in situ); 26 more
- CG14270: (embryonic stage 15, RNA in situ); (embryonic stage 6, RNA in situ); 20 more
- vnc (variable nurse cells): (embryonic cycle 4, RNA in situ); (embryonic stage 3, RNA in situ); 14 more
- l(3)neo38: (embryonic stage 6, RNA in situ); (embryonic stage 5, RNA in situ); 2 more
- otk2: (embryonic stage 9, immunohistochemistry) PMID:25010066; (embryonic stage 10, immunohistochemistry) PMID:25010066
- kune: (embryonic stage 10, RNA in situ); (embryonic stage 6, RNA in situ); 14 more
- scaf6: (embryonic cycle 8, RNA in situ); (embryonic stage 2, RNA in situ); 16 more
- CG9344: (embryonic stage 7, RNA in situ); (embryonic stage 10, RNA in situ); 17 more
- Snup: (third instar larval stage, western) PMID:23885126; (P-stage, western) PMID:23885126; 41 more
- T48: (embryonic stage 5, RNA in situ) PMID:1979146
- CG9986: (embryonic cycle 3, RNA in situ); (embryonic stage 1, RNA in situ); 7 more
- CG9175: (embryonic stage 3, RNA in situ); (embryonic stage 5, RNA in situ); 10 more
- Sap130: (embryonic stage 3, RNA in situ); (embryonic stage 5, RNA in situ); 20 more
- CG15696: (embryonic cycle 8, RNA in situ); (embryonic stage 3, RNA in situ); 7 more
- MED7: (embryonic cycle 6, RNA in situ); (embryonic stage 13, RNA in situ); 20 more
- dob: (embryonic cycle 4, RNA in situ); (embryonic stage 5, RNA in situ); 10 more
- vers: (embryonic stage 2, RNA in situ); (embryonic cycle 3, RNA in situ); 7 more
- ine: (embryonic cycle 5, RNA in situ); (embryonic cycle 6, RNA in situ); 10 more
- Dp1: (embryonic stage 5, RNA in situ); (embryonic stage 6, RNA in situ); 10 more
- Pvf1: (prepupal stage P2, northern) PMID:11677054; (prepupal stage P1, northern) PMID:11677054; 51 more
- Nup58: (embryonic stage 10, RNA in situ); (embryonic stage 3, RNA in situ); 20 more
- CCDC53: (embryonic stage 9, RNA in situ); (embryonic stage 7, RNA in situ); 20 more
- jim: (embryonic cycle 8, RNA in situ); (embryonic stage 6, RNA in situ); 10 more
- Burs (Bursicon): (pharate adult stage P15(ii), RT-PCR) PMID:15703293; (pupal stage, RT-PCR) PMID:15703293; 36 more
- CG15337: (embryonic cycle 3, RNA in situ); (embryonic stage 6, RNA in situ); 10 more
- Ak1: (embryonic cycle 5, RNA in situ); (embryonic stage 3, RNA in situ); 7 more
- Toll-7: (embryonic stage 12, RNA in situ); (embryonic stage 11, RNA in situ); 6 more
- CG8441: (embryonic stage 3, RNA in situ); (embryonic cycle 4, RNA in situ); 16 more
- Fatp3: (embryonic cycle 6, RNA in situ); (embryonic stage 1, RNA in situ); 10 more
- Der-1: (embryonic stage 15, RNA in situ); (embryonic stage 1, RNA in situ); 20 more
- Girdin: (embryonic stage 4, western) PMID:25968313; (gastrula stage, western) PMID:25968313; 44 more
- Vha26: (embryonic stage 3, RNA in situ); (embryonic stage 16, RNA in situ); 14 more
- CG3038: (embryonic stage 9, RNA in situ); (embryonic cycle 5, RNA in situ); 16 more
- CG7386: (embryonic cycle 6, RNA in situ); (embryonic stage 3, RNA in situ); 7 more
- Trap1: (embryonic stage 1, RNA in situ) PMID:10960787; (embryonic stage 2, RNA in situ) PMID:10960787; 2 more
- dgt1: (embryonic stage 3, RNA in situ); (embryonic cycle 8, RNA in situ); 16 more
- CG9609: (embryonic stage 4, RNA in situ); (embryonic cycle 6, RNA in situ); 20 more
- Xrp1: (embryonic stage 15, RNA in situ); (embryonic stage 14, RNA in situ); 2 more
- mRpL27: (embryonic stage 8, RNA in situ); (embryonic stage 1, RNA in situ); 20 more
- run: (embryonic stage 13, immunohistochemistry) PMID:2249771; (embryonic stage 12, immunohistochemistry) PMID:2249771; 25 more
- AsnRS-m: (embryonic stage 8, RNA in situ); (embryonic stage 4, RNA in situ); 12 more
- ScpX: (embryonic stage 13, RNA in situ); (embryonic cycle 3, RNA in situ); 20 more
- Fntb: (embryonic stage 6, RNA in situ); (embryonic stage 4, RNA in situ); 1 more
- Cbs: (embryonic stage 2, RNA in situ); (embryonic stage 6, RNA in situ); 10 more
- mir-5: (embryonic stage 5, RNA in situ) PMID:16330759; (embryonic stage 4, RNA in situ) PMID:16330759; 4 more
- CG18324: (embryonic stage 10, RNA in situ); (embryonic stage 3, RNA in situ); 20 more
- dock: (embryonic stage 11, RNA in situ); (embryonic stage 2, RNA in situ); 21 more
- Ttc19: (embryonic stage 10, RNA in situ); (embryonic stage 5, RNA in situ); 20 more
- CG5290: (embryonic stage 8, RNA in situ); (embryonic stage 2, RNA in situ); 12 more
- Itgbn: (embryonic stage 2, RNA in situ) PMID:26321638
- CG42382: (embryonic cycle 6, RNA in situ); (embryonic stage 1, RNA in situ); 7 more
- CG1492: (embryonic stage 3, RNA in situ); (embryonic cycle 8, RNA in situ); 7 more
- mldr (mulder): (embryonic stage 8, RNA in situ); (embryonic stage 6, RNA in situ); 20 more
- CG17271: (embryonic stage 12, RNA in situ); (embryonic stage 10, RNA in situ); 20 more
- Atx-1: (embryonic stage 5, RNA in situ) PMID:16122429; (embryonic stage 6, RNA in situ) PMID:16122429
- Eip63E: (embryonic cycle 8, RNA in situ); (embryonic stage 4, RNA in situ); 10 more
- CG34195: (embryonic cycle 4, RNA in situ); (embryonic cycle 5, RNA in situ); 15 more
- SmD1: (embryonic cycle 6, RNA in situ); (embryonic stage 11, RNA in situ); 16 more
- Ttc1: (embryonic cycle 3, RNA in situ); (embryonic stage 3, RNA in situ); 12 more
- Map205: (embryonic stage 1, RNA in situ); (embryonic cycle 3, RNA in situ); 12 more
- CG42237: (embryonic cycle 4, RNA in situ); (embryonic cycle 8, RNA in situ); 7 more
- TM9SF3: (embryonic cycle 3, RNA in situ); (embryonic stage 13, RNA in situ); 20 more
- RpL23A: (embryonic stage 4, RNA in situ); (embryonic cycle 5, RNA in situ); 20 more
- Plzf: (embryonic stage 6, RNA in situ); (embryonic stage 2, RNA in situ); 29 more
- CG13004: (embryonic cycle 4, RNA in situ); (embryonic stage 2, RNA in situ); 7 more
- CG7341: (embryonic cycle 3, RNA in situ); (embryonic cycle 7, RNA in situ); 7 more
- levy (levy): (embryonic stage 14, RNA in situ); (embryonic cycle 8, RNA in situ); 20 more
- Polr2E: (embryonic cycle 7, RNA in situ); (embryonic stage 9, RNA in situ); 12 more
- hfw: (embryonic cycle 3, RNA in situ); (embryonic stage 12, RNA in situ); 20 more
- CG1927: (embryonic cycle 8, RNA in situ); (embryonic cycle 5, RNA in situ); 10 more
- Reg-20: (embryonic stage 17, northern) PMID:8749395
- CG14696: (third instar - uncleared gut stage, RT-PCR) PMID:14629045; (prepupal stage, RT-PCR) PMID:14629045; 43 more
- NAT1: (third instar - partially cleared gut stage, RT-PCR) PMID:17716306; (third instar - cleared gut stage, RT-PCR) PMID:17716306; 42 more
- lncRNA:CR42862: (embryonic stage 3, RNA in situ); (embryonic cycle 6, RNA in situ); 17 more
- AlaRS-m: (embryonic cycle 8, RNA in situ); (embryonic stage 1, RNA in situ); 10 more
- CG8818: (embryonic stage 10, RNA in situ); (embryonic stage 8, RNA in situ); 20 more
- Acox57D-d (acyl-Coenzyme A oxidase at 57D distal): (embryonic stage 2, RNA in situ); (embryonic cycle 3, RNA in situ); 7 more
- l(2)34Fd: (embryonic stage 6, RNA in situ); (embryonic stage 7, RNA in situ); 20 more
- Plap: (embryonic stage 3, RNA in situ); (embryonic stage 1, RNA in situ); 10 more
- Sf3a1: (embryonic cycle 5, RNA in situ); (embryonic stage 16, RNA in situ); 20 more
- rump: (embryonic stage 7, RNA in situ); (embryonic stage 5, RNA in situ); 16 more
- CycK: (embryonic cycle 4, RNA in situ); (embryonic stage 10, RNA in situ); 20 more
- Kdsr: (embryonic cycle 5, RNA in situ); (embryonic stage 1, RNA in situ); 7 more
- Met (Methoprene-tolerant): (embryonic stage 10, RNA in situ); (embryonic stage 12, RNA in situ); 20 more
- Cyfip: (embryonic stage 12, western) PMID:12818175; (dorsal closure stage, western) PMID:12818175; 7 more
- Nasp: (embryonic cycle 3, RNA in situ); (embryonic cycle 6, RNA in situ); 14 more
- Coop: (embryonic stage 7, RNA in situ); (embryonic stage 6, RNA in situ); 12 more
- tst (twister): (embryonic stage 12, RNA in situ); (embryonic cycle 7, RNA in situ); 17 more
- crol: (embryonic stage 11, RNA in situ); (embryonic stage 12, RNA in situ); 16 more
- RfC4: (embryonic cycle 8, RNA in situ); (embryonic cycle 7, RNA in situ); 8 more
- aru: (prepupal stage P4(ii), RT-PCR) PMID:21658589; (pharate adult stage P13, RT-PCR) PMID:21658589; 41 more
- CG15011: (embryonic cycle 5, RNA in situ); (embryonic cycle 8, RNA in situ); 7 more
- SiaT (Sialyltransferase): (third instar larval stage L2, northern); (prepupal stage, northern); 52 more
- mip120 (Myb-interacting protein 120): (adult stage, western) PMID:15256498
- CG14965: (embryonic stage 7, RNA in situ); (embryonic stage 2, RNA in situ); 12 more
- maf-S: (embryonic stage 16, RNA in situ); (embryonic cycle 3, RNA in situ); 21 more
- Kat60: (embryonic stage 11, RNA in situ); (embryonic stage 1, RNA in situ); 20 more
- Tmem214 (Transmembrane protein 214): (embryonic stage 2, RNA in situ); (embryonic cycle 5, RNA in situ); 20 more
- CG5757: (embryonic cycle 4, RNA in situ); (embryonic stage 4, RNA in situ); 16 more
- RecQ5: (embryonic cycle 9, RNA in situ) PMID:10778736; (embryonic stage 4, RNA in situ) PMID:10778736; 3 more
- Cypl: (embryonic stage 10, RNA in situ); (embryonic stage 16, RNA in situ); 20 more
- CG9590: (embryonic cycle 3, RNA in situ); (embryonic stage 12, RNA in situ); 13 more
- Med: (embryonic cycle 6, RNA in situ); (embryonic cycle 4, RNA in situ); 21 more
- Camp: (embryonic stage 8, RNA in situ); (embryonic stage 2, RNA in situ); 20 more
- CG17600: (embryonic cycle 5, RNA in situ); (embryonic stage 2, RNA in situ); 7 more
- Cpr47Ee: (embryonic cycle 7, RNA in situ); (embryonic cycle 8, RNA in situ); 7 more
- CG17162: (embryonic stage 1, RNA in situ); (embryonic cycle 3, RNA in situ); 10 more
- dl (dorsal): (embryonic stage 3, protein expression) PMID:2688897; (embryonic stage 3, protein expression) PMID:2598265; 51 more
- CG12581: (embryonic stage 7, RNA in situ); (embryonic stage 8, RNA in situ); 7 more
- CG11263: (embryonic stage 1, RNA in situ); (embryonic cycle 3, RNA in situ); 10 more
- Ns3: (embryonic stage 8, RNA in situ); (embryonic cycle 4, RNA in situ); 9 more
- Prosbeta1: (embryonic stage 5, RNA in situ); (embryonic stage 7, RNA in situ); 20 more
- RabGGTb: (embryonic stage 12, RNA in situ); (embryonic cycle 4, RNA in situ); 20 more
- CG2003: (embryonic stage 4, RNA in situ); (embryonic stage 9, RNA in situ); 20 more
- Saf6: (embryonic stage 4, RNA in situ); (embryonic stage 12, RNA in situ); 16 more
- vis: (pharate adult stage P15, RT-PCR) PMID:12756169; (embryonic stage, RT-PCR) PMID:12756169; 44 more
- CG18528: (embryonic cycle 3, RNA in situ); (embryonic stage 12, RNA in situ); 16 more
- ouib: (embryonic cycle 5, RNA in situ); (embryonic stage 5, RNA in situ); 10 more
- CG31673: (embryonic cycle 4, RNA in situ); (embryonic cycle 6, RNA in situ); 7 more
- Fad2: (adult stage, RT-PCR) PMID:16907833
- Df31: (embryonic stage 1, RNA in situ); (embryonic cycle 3, RNA in situ); 13 more
- DAAM: (embryonic cycle 5, RNA in situ); (embryonic cycle 6, RNA in situ); 20 more
- Tmep: (embryonic cycle 7, RNA in situ); (embryonic stage 3, RNA in situ); 20 more
- E(var)3-9: (embryonic stage 16, RNA in situ); (embryonic cycle 4, RNA in situ); 20 more
- CG6293 (uncharacterized protein): (embryonic cycle 8, RNA in situ); (embryonic stage 3, RNA in situ); 7 more
- Ilp3 (Insulin-like peptide 3): (pharate adult stage P11, RT-PCR) PMID:20059956; (adult stage, RT-PCR) PMID:20059956; 20 more
- ND-18: (embryonic cycle 3, RNA in situ); (embryonic cycle 5, RNA in situ); 16 more
- fog: (embryonic stage 6, RNA in situ) PMID:9609826; (embryonic stage 10, RNA in situ) PMID:17560973; 1 more
- Hus1-like: (embryonic stage 8, RNA in situ); (embryonic stage 11, RNA in situ); 20 more
- CG5021: (embryonic stage 14, RNA in situ); (embryonic stage 10, RNA in situ); 20 more
- asRNA:CR43470: (embryonic stage 6, RNA in situ); (embryonic stage 4, RNA in situ); 16 more
- CG33095: (embryonic stage 4, RNA in situ); (embryonic stage 10, RNA in situ); 16 more
- CG11679: (embryonic cycle 8, RNA in situ); (embryonic stage 6, RNA in situ); 10 more
- Hrd3: (embryonic stage 6, RNA in situ); (embryonic cycle 5, RNA in situ); 10 more
- Cyp4p3: (embryonic cycle 5, RNA in situ); (embryonic stage 2, RNA in situ); 7 more
- CG12744: (embryonic cycle 7, RNA in situ); (embryonic stage 3, RNA in situ); 7 more
- Pat1: (embryonic stage 9, RNA in situ); (embryonic cycle 5, RNA in situ); 20 more
- Marf1: (embryonic cycle 3, RNA in situ); (embryonic cycle 7, RNA in situ); 10 more
- Chro (Chromator): (embryonic stage 6, RNA in situ); (embryonic cycle 8, RNA in situ); 20 more
- ng4: (second instar larval stage, northern) PMID:8510164; (first instar larval stage, northern) PMID:8510164
- Lime: (embryonic stage 3, RNA in situ); (embryonic stage 6, RNA in situ); 10 more
- SelR: (embryonic stage 16, RNA in situ); (embryonic stage 1, RNA in situ); 20 more
- RpS9: (embryonic cycle 6, RNA in situ); (embryonic stage 13, RNA in situ); 20 more
- Cyp28c1: (embryonic stage 2, RNA in situ) PMID:19289821; (embryonic stage 1, RNA in situ) PMID:19289821
- c(3)G (crossover suppressor on 3 of Gowen): (embryonic stage 3, RNA in situ); (embryonic stage 8, RNA in situ); 20 more
- PGAP5: (embryonic cycle 3, RNA in situ); (embryonic cycle 6, RNA in situ); 7 more
- fz2: (embryonic cycle 3, RNA in situ); (embryonic stage 8, RNA in situ) PMID:8717036; 12 more
- wfs1: (embryonic stage 3, RNA in situ); (embryonic stage 6, RNA in situ); 20 more
- CG5235: (embryonic stage 9, RNA in situ); (embryonic cycle 5, RNA in situ); 14 more
- CG3793: (embryonic stage 14, RNA in situ); (embryonic cycle 4, RNA in situ); 20 more
- CG9775: (embryonic stage 15, RNA in situ); (embryonic cycle 3, RNA in situ); 20 more
- ND-30: (embryonic cycle 3, RNA in situ); (embryonic stage 8, RNA in situ); 20 more
- dar1: (embryonic stage 2, RNA in situ); (embryonic cycle 6, RNA in situ); 10 more
- Tsp (Thrombospondin): (embryonic stage 6, RNA in situ); (embryonic stage 4, RNA in situ); 1 more
- AnxB10: (embryonic stage 3, RNA in situ); (embryonic cycle 5, RNA in situ); 10 more
- Crag: (embryonic stage 5, RNA in situ); (embryonic cycle 6, RNA in situ); 12 more
- TyrRS: (embryonic stage 1, RNA in situ); (embryonic stage 2, RNA in situ); 21 more
- ohgt: (embryonic stage 12, RNA in situ); (embryonic stage 11, RNA in situ); 20 more
- Rbbp5: (embryonic stage 3, RNA in situ); (embryonic cycle 5, RNA in situ); 18 more
- CG4789 (uncharacterized protein): (embryonic stage 6, RNA in situ); (embryonic cycle 6, RNA in situ); 10 more
- CG12998: (embryonic stage 3, RNA in situ); (embryonic cycle 3, RNA in situ); 7 more
- CHMP2B: (embryonic cycle 3, RNA in situ); (embryonic cycle 7, RNA in situ); 7 more
- ThrRS (Threonyl-tRNA synthetase): (embryonic stage 10, RNA in situ); (embryonic cycle 4, RNA in situ); 21 more
- mTerf3: (embryonic cycle 5, RNA in situ); (embryonic stage 1, RNA in situ); 7 more
- CG31886: (embryonic stage 2, RNA in situ); (embryonic cycle 6, RNA in situ); 7 more
- Hph: (embryonic stage 6, RNA in situ); (embryonic stage 4, RNA in situ); 18 more
- CG4622 (uncharacterized protein): (embryonic cycle 8, RNA in situ); (embryonic cycle 5, RNA in situ); 10 more
- Ns2 (Nucleostemin 2): (embryonic stage 8, RNA in situ); (embryonic stage 15, RNA in situ); 20 more
- HDAC1: (embryonic stage 5, RNA in situ); (embryonic stage 6, RNA in situ); 27 more
- CR43670: (embryonic stage 1, RNA in situ); (embryonic stage 5, RNA in situ); 10 more
- CG4036: (embryonic stage 11, RNA in situ); (embryonic stage 12, RNA in situ); 16 more
- Pex14 (Peroxin 14): (embryonic cycle 5, RNA in situ); (embryonic cycle 6, RNA in situ); 18 more
- COX4: (embryonic stage 13, RNA in situ); (embryonic stage 14, RNA in situ); 20 more
- Roc2: (prepupal stage P2, RT-PCR) PMID:12062088; (pupal stage P5(i), RT-PCR) PMID:12062088; 57 more
- Mondo: (embryonic stage 12, RNA in situ); (embryonic stage 8, RNA in situ); 20 more
- Taf2: (embryonic stage 5, RNA in situ); (embryonic stage 10, RNA in situ); 20 more
- Nin: (embryonic stage 10, RNA in situ); (embryonic cycle 4, RNA in situ); 13 more
- CCT8: (embryonic stage 15, RNA in situ); (embryonic stage 6, RNA in situ); 20 more
- Cip4: (late extended germ band stage, RNA in situ) PMID:21896737; (embryonic stage 16, RNA in situ) PMID:21896737; 32 more
- RpS8: (embryonic stage 6, RNA in situ); (embryonic stage 8, RNA in situ); 20 more
- l(2)gd1: (embryonic stage 15, RNA in situ); (embryonic cycle 7, RNA in situ); 20 more
- lark: (embryonic stage 14, RNA in situ); (gastrula stage, immunohistochemistry) PMID:10570470; 73 more
- mRpL19: (embryonic cycle 4, RNA in situ); (embryonic stage 7, RNA in situ); 16 more
- peng: (embryonic stage 5, RNA in situ); (embryonic stage 1, RNA in situ); 14 more
- CG9864: (embryonic stage 3, RNA in situ) PMID:18255354
- Bili: (embryonic stage 5, RNA in situ); (embryonic stage 10, RNA in situ); 14 more
- Adi1 (Acireductone dioxygenase 1): (third instar - cleared gut stage, western) PMID:25037729; (prepupal stage P4(i), western) PMID:25037729; 41 more
- eIF3f1: (embryonic stage 6, RNA in situ); (embryonic stage 1, RNA in situ); 20 more
- numb: (embryonic cycle 8, RNA in situ); (embryonic stage 1, RNA in situ); 7 more
- ValRS: (embryonic stage, RNA in situ) PMID:10233165
- Gyg: (embryonic cycle 3, RNA in situ); (embryonic stage 4, RNA in situ); 10 more
- Taf12: (embryonic stage 12, RNA in situ); (embryonic cycle 7, RNA in situ); 16 more
- fs(2)ltoPP43: (embryonic stage 4, RNA in situ); (embryonic stage 7, RNA in situ); 14 more
- DMAP1 (DNA methyltransferase 1 associated protein 1): (embryonic stage 14, RNA in situ); (embryonic stage 15, RNA in situ); 20 more
- nst: (embryonic stage 2, RNA in situ); (embryonic cycle 5, RNA in situ); 10 more
- PIG-F: (embryonic cycle 4, RNA in situ); (embryonic cycle 3, RNA in situ); 7 more
- CG12111: (embryonic stage 2, RNA in situ); (embryonic cycle 6, RNA in situ); 7 more
- CG34150: (embryonic stage 8, RNA in situ); (embryonic cycle 8, RNA in situ); 20 more
- CG1463: (embryonic stage 1, RNA in situ); (embryonic cycle 5, RNA in situ); 10 more
- WASp: (embryonic cycle 3, RNA in situ); (embryonic stage 13, RNA in situ); 21 more
- CG12099: (embryonic stage 7, RNA in situ); (embryonic cycle 3, RNA in situ); 20 more
- NKAIN: (embryonic stage 12, RNA in situ); (embryonic cycle 6, RNA in situ); 20 more
- CG11127: (embryonic stage 5, RNA in situ); (embryonic cycle 5, RNA in situ); 10 more
- mRpL41: (embryonic cycle 3, RNA in situ); (embryonic stage 4, RNA in situ); 10 more
- Z600: (early extended germ band stage, in situ reporter) PMID:2478402; (embryonic stage 7, in situ reporter) PMID:2478402; 24 more
- CG32053: (embryonic stage 6, transcript expression) PMID:28860209; (embryonic stage 6, RNA in situ) PMID:28860209
- CG15118: (embryonic stage 2, RNA in situ); (embryonic cycle 5, RNA in situ); 18 more
- RpL26: (embryonic stage 7, RNA in situ); (embryonic stage 8, RNA in situ); 20 more
- RanGAP: (embryonic cycle 5, RNA in situ); (embryonic stage 6, RNA in situ); 10 more
- dimm: (embryonic stage 9, RNA in situ); (embryonic cycle 8, RNA in situ); 16 more
- Cyp49a1: (embryonic stage 1, RNA in situ) PMID:19289821; (embryonic stage 2, RNA in situ) PMID:19289821
- Tbca: (embryonic stage 7, RNA in situ); (embryonic stage 13, RNA in situ); 20 more
- Klp61F: (embryonic stage 3, RNA in situ); (embryonic cycle 4, RNA in situ); 16 more
- CG12730: (embryonic cycle 7, RNA in situ); (embryonic stage 2, RNA in situ); 7 more
- CG4364: (embryonic stage 12, RNA in situ); (embryonic stage 5, RNA in situ); 20 more
- RpL35: (embryonic stage 8, RNA in situ); (embryonic stage 10, RNA in situ); 20 more
- Cdk5: (embryonic stage, northern) PMID:8930898
- CG4935: (embryonic cycle 7, RNA in situ); (embryonic stage 4, RNA in situ); 10 more
- CG4586: (embryonic stage 4, RNA in situ); (embryonic cycle 8, RNA in situ); 10 more
- pad: (embryonic stage 5, RNA in situ); (embryonic cycle 6, RNA in situ); 16 more
- CG6023 (uncharacterized protein): (embryonic stage 1, RNA in situ); (embryonic cycle 3, RNA in situ); 7 more
- kuk (kugelkern): (embryonic stage 10, RNA in situ); (embryonic stage 12, RNA in situ); 16 more
- CG8671: (embryonic stage 2, RNA in situ); (embryonic stage 1, RNA in situ); 20 more
- CG42360: (embryonic stage 3, RNA in situ); (embryonic stage 2, RNA in situ); 10 more
- Cyt-c1: (embryonic stage 5, RNA in situ); (embryonic cycle 7, RNA in situ); 12 more
- KLHL18: (embryonic stage 5, RNA in situ); (embryonic cycle 5, RNA in situ); 10 more
- RpS29: (embryonic cycle 6, RNA in situ); (embryonic stage 14, RNA in situ); 20 more
- sel: (embryonic cycle 5, RNA in situ); (embryonic cycle 7, RNA in situ); 7 more
- CG31145: (embryonic cycle 6, RNA in situ); (embryonic cycle 3, RNA in situ); 7 more
- Pcyt1: (embryonic stage 9, RNA in situ); (embryonic cycle 8, RNA in situ); 20 more
- CG17065: (embryonic cycle 6, RNA in situ); (embryonic cycle 3, RNA in situ); 7 more
- Grip71: (embryonic cycle 6, RNA in situ); (embryonic cycle 8, RNA in situ); 10 more
- CCT4: (embryonic cycle 4, RNA in situ); (embryonic cycle 5, RNA in situ); 10 more
- Dysb: (embryonic cycle 4, RNA in situ); (embryonic cycle 7, RNA in situ); 13 more
- inaE: (embryonic cycle 4, RNA in situ); (embryonic stage 5, RNA in situ); 10 more
- CG10286: (embryonic cycle 7, RNA in situ); (embryonic cycle 3, RNA in situ); 9 more
- sea: (third instar larval stage, western) PMID:19654186
- yki: (embryonic stage 5, RNA in situ); (embryonic stage 15, RNA in situ); 20 more
- slp1: (embryonic stage 8, in situ reporter) PMID:20634899; (embryonic stage 4, RNA in situ); 40 more
- beta-PheRS: (embryonic stage 1, RNA in situ); (embryonic stage 6, RNA in situ); 10 more
- Arp5: (embryonic stage 13, RNA in situ); (embryonic stage 9, RNA in situ); 20 more
- Mps1: (embryonic cycle 3, RNA in situ); (embryonic stage 4, RNA in situ); 16 more
- mdu: (embryonic cycle 3, RNA in situ); (embryonic stage 4, RNA in situ); 10 more
- foxo (forkhead box, sub-group O): (embryonic stage 3, RNA in situ) PMID:14745961; (embryonic stage 2, RNA in situ); 19 more
- shot: (embryonic stage 16, RNA in situ) PMID:9832554; (embryonic stage 12, RNA in situ) PMID:9832554; 6 more
- rhea: (embryonic stage 6, RNA in situ) PMID:12408808
- RN-tre: (embryonic cycle 3, RNA in situ); (embryonic cycle 4, RNA in situ); 7 more
- CG6805: (embryonic cycle 4, RNA in situ); (embryonic cycle 7, RNA in situ); 10 more
- mira: (embryonic cycle 1, western) PMID:12000142; (embryonic stage 15, RNA in situ); 22 more
- CG7065: (embryonic cycle 5, RNA in situ); (embryonic stage 9, RNA in situ); 16 more
- und: (embryonic stage 14, RNA in situ); (embryonic stage 2, RNA in situ); 21 more
- CG5377: (embryonic cycle 4, RNA in situ); (embryonic cycle 7, RNA in situ); 10 more
- clu (clueless): (embryonic stage 3, RNA in situ); (embryonic cycle 6, RNA in situ); 8 more
- Clic: (embryonic stage 14, RNA in situ); (embryonic stage 2, RNA in situ); 20 more
- Vamp7: (embryonic stage 11, RNA in situ); (embryonic stage 2, RNA in situ); 20 more
- Hgsnat: (embryonic stage 9, RNA in situ); (embryonic stage 4, RNA in situ); 12 more
- Acadvl: (embryonic cycle 8, RNA in situ); (embryonic stage 6, RNA in situ); 20 more
- kermit: (embryonic stage 3, RNA in situ); (embryonic stage 1, RNA in situ); 14 more
- Max: (embryonic stage 13, RNA in situ); (embryonic stage 16, RNA in situ); 20 more
- CG1545: (embryonic cycle 7, RNA in situ); (embryonic stage 1, RNA in situ); 7 more
- Hr78: (embryonic stage, northern) PMID:7479823; (embryonic cycle 7, RNA in situ); 8 more
- CG12523: (embryonic stage 3, RNA in situ); (embryonic cycle 7, RNA in situ); 7 more
- Pgam5: (embryonic cycle 4, RNA in situ); (embryonic cycle 8, RNA in situ); 10 more
- XNP: (third instar - uncleared gut stage, western) PMID:20154359; (first instar larval stage, western) PMID:20154359; 60 more
- Xpac: (prepupal stage, northern) PMID:7673233; (pupal stage, northern) PMID:7673233
- Dbp45A: (embryonic stage 3, RNA in situ); (embryonic stage 7, RNA in situ); 16 more
- Tom: (embryonic stage 5, northern) PMID:10662650; (embryonic stage 4, northern) PMID:10662650
- Fpps: (embryonic stage 13, RNA in situ); (embryonic cycle 8, RNA in situ); 20 more
- Cp190 (Centrosomal protein 190kD): (embryonic stage 1, RNA in situ); (embryonic cycle 4, RNA in situ); 10 more
- CG13339: (embryonic stage 2, RNA in situ); (embryonic stage 1, RNA in situ); 7 more
- Ssrp: (embryonic stage 3, RNA in situ); (embryonic cycle 3, RNA in situ); 16 more
- wrm1 (wurmchen 1): (embryonic stage 6, RNA in situ); (embryonic stage 7, RNA in situ); 14 more
- OstDelta: (embryonic cycle 8, RNA in situ); (embryonic cycle 4, RNA in situ); 20 more
- CG5056 (uncharacterized protein): (embryonic stage 15, RNA in situ); (embryonic stage 16, RNA in situ); 20 more
- Vang: (embryonic cycle 4, RNA in situ); (embryonic stage 9, RNA in situ); 20 more
- ATPsynbeta (ATP synthase, beta subunit): (embryonic cycle 5, RNA in situ); (embryonic stage 13, RNA in situ); 32 more
- cib: (embryonic stage 15, RNA in situ); (embryonic stage 7, RNA in situ); 20 more
- Myd88: (embryonic cycle 6, RNA in situ); (pharate adult stage P11(ii), northern) PMID:11743586; 50 more
- Pcl: (embryonic stage 9, RNA in situ); (embryonic cycle 8, RNA in situ); 17 more
- Diap2: (embryonic cycle 8, RNA in situ); (embryonic cycle 5, RNA in situ); 11 more
- CG32095: (embryonic stage 14, RNA in situ); (embryonic stage 15, RNA in situ); 20 more
- Reg-9: (embryonic stage 17, northern) PMID:8749395
- GstD4: (embryonic cycle 5, RNA in situ); (embryonic cycle 8, RNA in situ); 7 more
- CG11007: (embryonic stage 4, RNA in situ); (embryonic stage 10, RNA in situ); 18 more
- CG12948: (embryonic stage 13, RNA in situ); (embryonic stage 3, RNA in situ); 20 more
- Tmhs: (embryonic stage 4, RNA in situ); (embryonic stage 10, RNA in situ); 7 more
